NCL (Homo sapiens): relations recorded in curated interaction databases (part 2 of 2)

NCL interacts with PINK1 (BioGRID) [PMID 31300519]; PITX2 (IntAct) [PMID 19174163]; PLEKHA4 (BioGRID) [PMID 31091453]; PLEKHA7 (IntAct) [PMID 28877994]; PLOD2 (BioGRID) [PMID 22863883, 35831314]; PNMA8A (BioGRID) [PMID 33961781]; PNO1 (BioGRID) [PMID 35271311]; PNPT1 (BioGRID) [PMID 22939629]; POLR1B (BioGRID) [PMID 35271311]; POLR1C (BioGRID) [PMID 26344197, 27049334, 35271311]; POLR1E (BioGRID) [PMID 35271311]; POLR1G (BioGRID) [PMID 23145133, 34079125]; POLR2A (BioGRID/HPRD) [PMID 10983978, 35831314]; POLR2B (BioGRID) [PMID 27049334]; POLR2F (HPRD) [PMID 10393184]; POU5F1 (IntAct/BioGRID) [PMID 21048921, 21151833]; PPA1 (BioGRID) [PMID 35831314]; PPAN (BioGRID) [PMID 27049334]; PPARGC1A (HPRD) [PMID 10983978]; PPIE (BioGRID) [PMID 27684187]; PPIG (BioGRID) [PMID 35831314]; PPM1D (HPRD) [PMID 12185196]; PPM1N (IntAct/BioGRID) [PMID 30021884]; PPP1CA (BioGRID) [PMID 29669786]; PPP1CB (IntAct/BioGRID) [PMID 12185196, 35831314].
NCL interacts with PPP1CC (BioGRID) [PMID 30344098]; PPP1R12A (BioGRID) [PMID 35831314]; PPP1R42 (IntAct/BioGRID) [PMID 30021884]; PPP6C (BioGRID) [PMID 27684187]; PRC1 (BioGRID) [PMID 31586073]; PRDX3 (BioGRID) [PMID 35831314]; PRG4 (IntAct/BioGRID) [PMID 30021884]; PRKACA (BioGRID) [PMID 35831314]; PRKAR1A (IntAct) [PMID 20195357]; PRKCZ (BioGRID/HPRD) [PMID 9388266]; PRKDC (HPRD) [PMID 15848144]; PRKN (IntAct/BioGRID) [PMID 25959826, 35256949, 35509820]; PRKRA (BioGRID) [PMID 33961781]; PRMT1 (BioGRID) [PMID 22863883, 34728620]; PRMT5 (DIP/BioGRID) [PMID 17974993, 19234465, 21081503]; PRPF19 (BioGRID) [PMID 35831314]; PRPF3 (BioGRID) [PMID 27049334]; PRPF8 (BioGRID/HPRD) [PMID 15848144, 27049334, 28515276]; PSMA3 (BioGRID) [PMID 22079093]; PSMD14 (BioGRID) [PMID 30745168, 35530310, 35831314]; PSPC1 (BioGRID) [PMID 35271311]; PTBP1 (BioGRID) [PMID 22939629]; PTGS1 (BioGRID) [PMID 17320986]; PTK7 (IntAct/BioGRID) [PMID 30021884]; PTMA (BioGRID) [PMID 26344197].
NCL interacts with PTPN6 (BioGRID) [PMID 28675297]; PTPRR (IntAct/BioGRID) [PMID 31980649]; PTPRZ1 (BioGRID) [PMID 23161541]; PUF60 (BioGRID) [PMID 27049334]; PURG (BioGRID) [PMID 33961781]; PWP1 (BioGRID) [PMID 27049334]; RAB11FIP2 (BioGRID) [PMID 35271311]; RAB5A (IntAct/BioGRID) [PMID 31980649]; RAC3 (IntAct) [PMID 20195357]; RACK1 (IntAct/BioGRID) [PMID 15047060, 35271311]; RAD18 (BioGRID) [PMID 31076518]; RAD50 (BioGRID) [PMID 35831314]; RAD51 (BioGRID) [PMID 16600179]; RAF1 (BioGRID) [PMID 36244648]; RAN (IntAct/BioGRID) [PMID 15047060, 35831314]; RANBP9 (BioGRID) [PMID 34383978]; RANGAP1 (BioGRID) [PMID 26344197]; RARA (BioGRID) [PMID 8620867, 16648475, 20431927, 22362753, 22939629, 28514442 and 3 more]; RB1 (IntAct) [PMID 20195357]; RBM39 (BioGRID) [PMID 27049334, 28302793]; RBM42 (BioGRID) [PMID 22939629, 35271311]; RBM45 (IntAct/BioGRID) [PMID 26979993]; RBM46 (BioGRID) [PMID 26344197]; RBM8A (BioGRID) [PMID 35271311]; RBX1 (BioGRID) [PMID 30349055].
NCL interacts with RC3H1 (BioGRID) [PMID 26170170, 30209976]; RC3H2 (BioGRID) [PMID 30209976]; RCHY1 (BioGRID) [PMID 34091597]; RCL1 (BioGRID) [PMID 27049334]; RCN1 (BioGRID) [PMID 22939629]; RDX (BioGRID) [PMID 22939629]; RECQL4 (BioGRID) [PMID 29229926]; RECQL5 (BioGRID) [PMID 19270065]; RELA (IntAct) [PMID 14743216]; REST (BioGRID) [PMID 27976729]; RFC3 (BioGRID) [PMID 27049334]; RFXAP (BioGRID) [PMID 22939629]; RHOA (IntAct) [PMID 21281639]; RICTOR (IntAct) [PMID 17461779]; RIN3 (IntAct/BioGRID) [PMID 32552912]; RIOK1 (BioGRID) [PMID 21081503, 35271311]; RIOK3 (BioGRID) [PMID 35271311]; RLIG1 (IntAct/BioGRID) [PMID 30021884]; RNF113A (BioGRID) [PMID 35819319]; RNF123 (BioGRID) [PMID 29676528]; RNF146 (BioGRID) [PMID 21825151]; RNF168 (BioGRID) [PMID 27558965]; RNF2 (BioGRID) [PMID 24457600]; RNF31 (BioGRID) [PMID 27545878]; RNF4 (BioGRID) [PMID 29180619].
NCL interacts with RNF8 (BioGRID) [PMID 35831895]; RO60 (BioGRID/HPRD) [PMID 12096904, 35831314]; ROCK1 (IntAct) [PMID 21281639]; ROCK2 (IntAct) [PMID 21281639]; RPA1 (BioGRID) [PMID 24332808]; RPA2 (BioGRID) [PMID 24332808]; RPA3 (BioGRID) [PMID 24332808]; RPAP3 (BioGRID) [PMID 35831314]; RPF2 (BioGRID) [PMID 27049334]; RPL10A (BioGRID) [PMID 33961781]; RPL11 (IntAct/BioGRID) [PMID 15047060, 22939629, 27049334, 33961781, 35271311, 35831314]; RPL12 (BioGRID) [PMID 27049334]; RPL13 (BioGRID) [PMID 27049334, 33961781]; RPL13A (BioGRID) [PMID 27049334, 33961781]; RPL14 (BioGRID) [PMID 22939629, 27049334, 33961781]; RPL15 (BioGRID) [PMID 22939629, 27049334]; RPL17 (BioGRID) [PMID 27049334]; RPL18 (IntAct/BioGRID) [PMID 15047060, 22939629, 27049334]; RPL18A (BioGRID) [PMID 22939629, 27049334]; RPL19 (BioGRID) [PMID 22939629, 27049334, 35271311]; RPL21 (BioGRID) [PMID 22939629, 27049334]; RPL22 (IntAct/BioGRID) [PMID 15047060, 27049334]; RPL23 (BioGRID) [PMID 27049334]; RPL23A (BioGRID) [PMID 27049334, 33961781]; RPL24 (BioGRID) [PMID 22939629, 27049334].
NCL interacts with RPL26L1 (IntAct/BioGRID) [PMID 28514442, 33961781]; RPL27 (BioGRID) [PMID 27049334]; RPL27A (BioGRID) [PMID 27049334]; RPL28 (IntAct/BioGRID) [PMID 27049334, 28514442]; RPL3 (BioGRID) [PMID 22939629, 26344197, 27049334, 33961781]; RPL30 (BioGRID) [PMID 33961781]; RPL31 (BioGRID) [PMID 27049334, 34079125]; RPL35 (BioGRID) [PMID 33961781]; RPL35A (BioGRID) [PMID 27049334]; RPL36 (BioGRID) [PMID 27049334, 33961781]; RPL37A (IntAct/BioGRID) [PMID 28514442, 33961781]; RPL4 (BioGRID) [PMID 22939629, 27049334, 33961781, 35271311]; RPL5 (BioGRID) [PMID 22939629, 26344197, 27049334, 35271311]; RPL6 (BioGRID) [PMID 22939629, 27049334]; RPL7 (IntAct/BioGRID) [PMID 15047060, 22939629, 26344197, 27049334]; RPL7A (IntAct/BioGRID) [PMID 15047060, 22939629, 27049334, 33961781]; RPL8 (BioGRID) [PMID 22939629, 27049334, 33961781]; RPL9 (BioGRID) [PMID 22939629, 27049334]; RPL9P7 (BioGRID) [PMID 22939629, 27049334]; RPL9P8 (BioGRID) [PMID 22939629, 27049334]; RPLP0 (IntAct/BioGRID) [PMID 15047060, 27049334, 33961781, 35831314]; RPLP1 (IntAct/BioGRID) [PMID 15047060, 27049334]; RPN1 (IntAct) [PMID 28877994]; RPRD1B (IntAct) [PMID 28877994]; RPS10 (IntAct/BioGRID) [PMID 15047060, 27049334].
NCL interacts with RPS11 (BioGRID) [PMID 35271311]; RPS12 (IntAct/BioGRID) [PMID 15047060, 27049334]; RPS13 (IntAct/BioGRID) [PMID 15047060, 27049334]; RPS14 (BioGRID) [PMID 27049334]; RPS15 (BioGRID) [PMID 27049334]; RPS16 (BioGRID) [PMID 22939629, 27049334, 35271311]; RPS17 (BioGRID) [PMID 27049334]; RPS18 (IntAct/BioGRID) [PMID 15047060, 27049334]; RPS19 (IntAct/BioGRID) [PMID 15047060, 22939629, 33961781]; RPS2 (BioGRID) [PMID 22939629]; RPS20 (BioGRID) [PMID 27049334]; RPS23 (BioGRID) [PMID 22939629, 27049334]; RPS24 (IntAct/BioGRID) [PMID 15047060, 22939629, 27049334, 34079125]; RPS25 (BioGRID) [PMID 27049334]; RPS26 (BioGRID) [PMID 22939629, 27049334]; RPS27 (BioGRID) [PMID 27049334]; RPS27A (BioGRID) [PMID 35271311]; RPS3 (BioGRID) [PMID 27049334, 35831314]; RPS3A (IntAct/BioGRID) [PMID 15047060, 22939629, 27049334, 35831314]; RPS4X (IntAct/BioGRID) [PMID 15047060, 22939629, 27049334, 35271311]; RPS5 (BioGRID) [PMID 22939629]; RPS6 (IntAct/BioGRID) [PMID 22939629, 27049334, 29568061, 34079125]; RPS6KA3 (IntAct/BioGRID) [PMID 31980649]; RPS6KB2 (BioGRID) [PMID 25324306, 30320934]; RPS7 (IntAct/BioGRID) [PMID 15047060, 27049334].
NCL interacts with RPS8 (IntAct/BioGRID) [PMID 15047060, 26344197, 27049334]; RPS9 (IntAct/BioGRID) [PMID 15047060, 17461779, 27049334, 35831314]; RPSA (IntAct) [PMID 15047060, 28877994]; RRBP1 (IntAct/BioGRID) [PMID 28877994, 35831314]; RRP1 (BioGRID) [PMID 27049334]; RRP1B (IntAct/BioGRID) [PMID 19710015, 20926688, 27049334]; RRS1 (IntAct/BioGRID) [PMID 27049334, 28514442, 33961781]; RSL1D1 (BioGRID) [PMID 27049334]; RSPRY1 (IntAct) [PMID 28877994]; RUFY1 (BioGRID) [PMID 36282215]; RUSC2 (IntAct/BioGRID) [PMID 30021884]; S100A11 (BioGRID/HPRD) [PMID 14623863]; SAFB (IntAct) [PMID 28877994]; SAMHD1 (BioGRID) [PMID 31797533]; SART1 (BioGRID) [PMID 27049334]; SBDS (BioGRID) [PMID 19602484]; SCARNA22 (BioGRID) [PMID 22751105]; SDC4 (IntAct) [PMID 28877994]; SEC13 (IntAct) [PMID 28877994]; SEC23A (IntAct) [PMID 28877994]; SEC23B (IntAct) [PMID 28877994]; SEC24C (IntAct) [PMID 28877994]; SEC61B (BioGRID) [PMID 35271311]; SEH1L (IntAct) [PMID 28877994]; SEMA7A (IntAct) [PMID 28877994].
NCL interacts with SEPHS1 (IntAct) [PMID 28877994]; SEPTIN2 (IntAct) [PMID 28877994]; SEPTIN7 (IntAct) [PMID 28877994]; SEPTIN9 (BioGRID) [PMID 22939629]; SERBP1 (IntAct) [PMID 24205981]; SERPINH1 (IntAct) [PMID 28877994]; SET (IntAct) [PMID 28877994]; SETD1A (IntAct) [PMID 28877994]; SF1 (IntAct) [PMID 28877994]; SF3B1 (HPRD) [PMID 15848144]; SF3B3 (HPRD) [PMID 15848144]; SF3B4 (BioGRID) [PMID 22939629]; SFPQ (IntAct/HPRD) [PMID 15848144, 20932480, 28877994]; SGF29 (IntAct) [PMID 28877994]; SGTA (IntAct) [PMID 28877994]; SH3GL1 (IntAct) [PMID 28877994]; SH3KBP1 (IntAct) [PMID 28877994]; SHKBP1 (IntAct) [PMID 28877994]; SINHCAF (BioGRID) [PMID 22865885]; SIPA1L3 (IntAct) [PMID 28877994]; SIRT6 (BioGRID) [PMID 34244565]; SIRT7 (BioGRID) [PMID 22586326, 26867678]; SKI (BioGRID) [PMID 25670202]; SLBP (IntAct) [PMID 28877994]; SLC25A1 (BioGRID) [PMID 27049334].
NCL interacts with SMARCA4 (BioGRID) [PMID 27049334]; SMARCA5 (BioGRID) [PMID 27049334]; SMC1A (BioGRID) [PMID 27049334, 31010829]; SMC2 (BioGRID) [PMID 27049334]; SMC3 (BioGRID) [PMID 27049334, 31010829]; SMC5 (IntAct) [PMID 36373674]; SMN1 (IntAct) [PMID 28877994]; SMN2 (IntAct) [PMID 28877994]; SMNDC1 (IntAct/BioGRID) [PMID 30021884]; SMTN (IntAct/BioGRID) [PMID 28877994, 30021884]; SMURF1 (BioGRID) [PMID 23184937]; SNAI1 (BioGRID) [PMID 29331416]; SNCA (BioGRID) [PMID 36634849]; SNRNP200 (BioGRID/HPRD) [PMID 15848144, 27049334]; SNRNP70 (IntAct/BioGRID) [PMID 28877994, 29802200]; SNRPA1 (HPRD) [PMID 15848144]; SNRPD1 (BioGRID) [PMID 27049334]; SNRPD2 (BioGRID) [PMID 27049334]; SNRPN (BioGRID) [PMID 27049334]; SNW1 (IntAct) [PMID 20467437, 28877994]; SNX9 (IntAct) [PMID 28877994]; SORBS1 (IntAct) [PMID 28877994]; SORBS2 (IntAct) [PMID 28877994]; SOX2 (BioGRID) [PMID 21280222]; SP1 (BioGRID) [PMID 14623863].
NCL interacts with SPART (IntAct/BioGRID) [PMID 19765186]; SPINT1 (IntAct) [PMID 28877994]; SPOP (BioGRID) [PMID 32905556]; SPTAN1 (IntAct/BioGRID) [PMID 28877994, 30021884]; SPTBN1 (IntAct) [PMID 28877994]; SQSTM1 (IntAct) [PMID 28877994]; SRC (IntAct) [PMID 28877994]; SREK1 (BioGRID/HPRD) [PMID 14559993]; SRP14 (BioGRID) [PMID 27049334, 35271311]; SRP19 (BioGRID) [PMID 35271311]; SRP68 (BioGRID) [PMID 35271311]; SRP72 (BioGRID) [PMID 35271311]; SRP9 (BioGRID) [PMID 35271311]; SRPK1 (BioGRID) [PMID 27049334]; SRPK2 (BioGRID) [PMID 26167880]; SRPK3 (IntAct/BioGRID) [PMID 23602568]; SRRM1 (BioGRID) [PMID 27049334]; SRRM2 (IntAct) [PMID 28877994]; SRRT (IntAct) [PMID 28877994]; SRSF1 (BioGRID/HPRD) [PMID 15848144, 24981860]; SRSF2 (IntAct) [PMID 23353999]; SRSF3 (BioGRID) [PMID 27049334]; SRSF5 (BioGRID) [PMID 26344197]; SSB (IntAct/DIP/BioGRID/HPRD) [PMID 12096904, 18292223]; SSR1 (IntAct) [PMID 28877994].
NCL interacts with SSRP1 (IntAct) [PMID 15047060]; STAG2 (BioGRID) [PMID 31010829]; STAU1 (IntAct/BioGRID/HPRD) [PMID 15121898, 15303970, 23125841, 29395067, 30948266]; STK4 (IntAct) [PMID 23386615]; STOML2 (IntAct) [PMID 28877994]; STON2 (IntAct) [PMID 28877994]; SUMO2 (BioGRID) [PMID 32786267]; SUPT4H1 (BioGRID) [PMID 26344197]; SUPT5H (BioGRID/HPRD) [PMID 10393184, 26344197, 35831314]; SUPT6H (BioGRID) [PMID 26344197]; SURF6 (BioGRID) [PMID 33961781]; SUZ12 (BioGRID) [PMID 24457600]; SWAP70 (BioGRID) [PMID 9642267]; SYNCRIP (BioGRID) [PMID 35831314]; SYT13 (IntAct/BioGRID) [PMID 30021884]; TAF1 (BIND) [PMID 12808131]; TAF4 (BioGRID) [PMID 26344197]; TARDBP (BioGRID) [PMID 20020773]; TCF3 (DIP) [PMID 9050988]; TCOF1 (HPRD) [PMID 15848144]; TERF2 (IntAct/BioGRID) [PMID 21044950]; TERT (BIND/BioGRID/HPRD) [PMID 15371412]; TFCP2 (BioGRID) [PMID 31501420]; THRAP3 (BioGRID) [PMID 35831314]; TIPARP (BioGRID) [PMID 35439318].
NCL interacts with TLE1 (BioGRID) [PMID 35831314]; TMEM41B (BioGRID) [PMID 30352685]; TMPO (BioGRID) [PMID 28902428]; TNF (BioGRID) [PMID 27545878]; TNIP2 (BioGRID) [PMID 27609421]; TNPO1 (IntAct) [PMID 15047060]; TOMM40 (BioGRID) [PMID 31536960]; TOP1 (BIND/IntAct/BioGRID/HPRD) [PMID 8567649, 9512561, 10967121, 15848144]; TOP2A (HPRD) [PMID 15848144]; TOP2B (BioGRID) [PMID 35831314]; TP53 (IntAct/BioGRID/HPRD) [PMID 12138209, 22103682, 26238070, 32807901]; TRAIP (BioGRID) [PMID 27462463]; TRIM25 (BioGRID) [PMID 27049334]; TRIM28 (BioGRID) [PMID 32068487]; TRIM31 (BioGRID) [PMID 34650049]; TRIM37 (BioGRID) [PMID 33194618]; TRIM67 (BioGRID) [PMID 36215168]; TSR1 (BioGRID) [PMID 27049334, 35271311]; TUBA1A (IntAct) [PMID 15047060]; TUBB (IntAct) [PMID 15047060]; U2AF1 (BioGRID) [PMID 27049334]; U2AF2 (BioGRID) [PMID 26641092, 27049334]; U2SURP (BioGRID) [PMID 27049334]; UBA52 (BioGRID) [PMID 35271311]; UBB (IntAct/BioGRID) [PMID 15047060, 35271311].
NCL interacts with UBC (BioGRID) [PMID 16196087, 35271311]; UBE2A (BioGRID) [PMID 28031328]; UBE2M (BioGRID) [PMID 28581483]; UBE2S (BioGRID) [PMID 27593939]; UBL4A (BioGRID) [PMID 23246001]; UBR4 (BioGRID) [PMID 35831314]; UFL1 (BioGRID) [PMID 32807901]; UNK (BioGRID) [PMID 25737280]; UQCRC2 (BioGRID) [PMID 22939629]; USP39 (BioGRID) [PMID 27049334]; USP7 (BioGRID) [PMID 25695607, 26238070]; UTP23 (BioGRID) [PMID 33961781]; VCAM1 (IntAct/BioGRID) [PMID 19738201, 22623428, 23463506]; VDAC1 (IntAct) [PMID 15047060]; VDAC2 (IntAct/BioGRID) [PMID 15047060, 31536960]; VDAC3 (IntAct/BioGRID) [PMID 15047060, 31536960]; VHL (BioGRID) [PMID 22234250]; VIM (IntAct) [PMID 15047060]; VRK1 (BioGRID) [PMID 28927264]; VRK3 (BioGRID) [PMID 28927264]; WASHC4 (BioGRID) [PMID 35831314]; WDR43 (BioGRID) [PMID 26344197]; WDR46 (BioGRID) [PMID 28514442]; WDR5 (BioGRID) [PMID 33022573]; WDR77 (BioGRID) [PMID 21081503].
NCL interacts with WDR87 (IntAct/BioGRID) [PMID 30021884]; WIZ (IntAct/BioGRID) [PMID 30021884]; WWP2 (BioGRID) [PMID 31048545]; XRCC5 (BioGRID) [PMID 22863883, 35831314]; XRCC6 (BioGRID) [PMID 23145133, 30585729]; YAP1 (BioGRID) [PMID 25796446, 31501420]; YBX1 (IntAct/BioGRID) [PMID 15047060, 27049334, 35831314]; YWHAQ (BioGRID) [PMID 15161933]; YWHAZ (IntAct) [PMID 15161933]; YY1 (BioGRID) [PMID 22939629]; ZBTB1 (BioGRID) [PMID 24657165]; ZBTB18 (IntAct) [PMID 35800763]; ZC3H15 (BioGRID) [PMID 27049334]; ZC3H18 (IntAct/BioGRID) [PMID 29298432]; ZC3HAV1 (BioGRID) [PMID 27049334]; ZEB1 (BioGRID) [PMID 34462429]; ZFP36 (BioGRID) [PMID 20221403]; ZFP36L2 (BioGRID) [PMID 29449217]; ZFP41 (BioGRID) [PMID 32296183]; ZMYND11 (IntAct/BioGRID) [PMID 30021884]; ZMYND8 (BioGRID) [PMID 25593309]; ZNF330 (BioGRID) [PMID 34079125]; ZNF346 (BioGRID) [PMID 33961781]; ZNF48 (BioGRID) [PMID 33961781]; ZNF668 (BioGRID) [PMID 33961781].
NCL interacts with ZNF689 (BioGRID/HPRD) [PMID 16568080]; ZNF746 (BioGRID) [PMID 25315684]; ZRANB1 (BioGRID) [PMID 35944360].
NCL is in a complex with ACTA2 (CORUM) [PMID 12777385]; ACTB (CORUM) [PMID 15607978]; ACTG2 (CORUM) [PMID 12777385]; BRIX1 (CORUM) [PMID 12777385]; CCNT1 (CORUM) [PMID 10983978]; CD28 (CORUM) [PMID 12324461]; CDK9 (CORUM) [PMID 10393184, 10983978]; CPSF2 (CORUM) [PMID 10983978]; DDX17 (CORUM) [PMID 17765891]; DDX21 (CORUM) [PMID 12777385]; DDX5 (CORUM) [PMID 17765891]; DGCR8 (CORUM) [PMID 17765891]; DHX9 (CORUM) [PMID 12777385, 17765891]; EBNA1BP2 (CORUM) [PMID 12777385]; EEF1A1 (CORUM) [PMID 12777385]; EEF2 (CORUM) [PMID 12777385]; FBL (CORUM) [PMID 12777385]; FUS (CORUM) [PMID 17765891]; GNL3 (CORUM) [PMID 12777385]; H1-10 (CORUM) [PMID 12777385]; H1-3 (CORUM) [PMID 12777385]; H2BC14 (CORUM) [PMID 12777385]; HNRNPA1 (CORUM) [PMID 12777385]; HNRNPH1 (CORUM) [PMID 17765891]; HNRNPM (CORUM) [PMID 12777385].
NCL is in a complex with HNRNPR (CORUM) [PMID 17765891]; HNRNPU (CORUM) [PMID 12777385, 17765891]; HSPA4 (CORUM) [PMID 15607978]; HSPA5 (CORUM) [PMID 17765891]; HTATSF1 (CORUM) [PMID 10393184]; IGF2BP1 (CORUM) [PMID 12777385]; ILF2 (CORUM) [PMID 12777385]; ILF3 (CORUM) [PMID 12777385, 17765891]; LUC7L2 (CORUM) [PMID 12777385]; LYAR (CORUM) [PMID 12777385]; MYBBP1A (CORUM) [PMID 12777385]; MYH10 (CORUM) [PMID 15607978]; NAP1L1 (CORUM) [PMID 12777385]; NOLC1 (CORUM) [PMID 12777385]; NONO (CORUM) [PMID 15607978]; NOP56 (CORUM) [PMID 12777385]; NOP58 (CORUM) [PMID 12777385]; NPM1 (CORUM) [PMID 12777385, 15607978]; PARP1 (CORUM) [PMID 15607978]; POLR2A (CORUM) [PMID 10393184, 10983978]; PPARGC1A (CORUM) [PMID 10983978]; PWP1 (CORUM) [PMID 12777385]; RAD50 (CORUM) [PMID 15607978]; RBM28 (CORUM) [PMID 12777385]; RPL10 (CORUM) [PMID 12777385].
NCL is in a complex with RPL10A (CORUM) [PMID 12777385]; RPL11 (CORUM) [PMID 12777385]; RPL12 (CORUM) [PMID 12777385]; RPL13 (CORUM) [PMID 12777385]; RPL13A (CORUM) [PMID 12777385]; RPL14 (CORUM) [PMID 12777385]; RPL15 (CORUM) [PMID 12777385]; RPL17 (CORUM) [PMID 12777385]; RPL18 (CORUM) [PMID 12777385]; RPL18A (CORUM) [PMID 12777385]; RPL19 (CORUM) [PMID 12777385]; RPL21 (CORUM) [PMID 12777385]; RPL22 (CORUM) [PMID 12777385]; RPL23 (CORUM) [PMID 12777385]; RPL23A (CORUM) [PMID 12777385]; RPL24 (CORUM) [PMID 12777385]; RPL26 (CORUM) [PMID 12777385]; RPL27 (CORUM) [PMID 12777385]; RPL27A (CORUM) [PMID 12777385]; RPL28 (CORUM) [PMID 12777385]; RPL29 (CORUM) [PMID 12777385]; RPL3 (CORUM) [PMID 12777385]; RPL30 (CORUM) [PMID 12777385]; RPL31 (CORUM) [PMID 12777385]; RPL32 (CORUM) [PMID 12777385].
NCL is in a complex with RPL35 (CORUM) [PMID 12777385]; RPL35A (CORUM) [PMID 12777385]; RPL36 (CORUM) [PMID 12777385]; RPL36A (CORUM) [PMID 12777385]; RPL37A (CORUM) [PMID 12777385]; RPL39 (CORUM) [PMID 12777385]; RPL4 (CORUM) [PMID 12777385]; RPL5 (CORUM) [PMID 12777385]; RPL6 (CORUM) [PMID 12777385]; RPL7 (CORUM) [PMID 12777385]; RPL7A (CORUM) [PMID 12777385]; RPL8 (CORUM) [PMID 12777385]; RPL9 (CORUM) [PMID 12777385]; RPL9P7 (CORUM) [PMID 12777385]; RPL9P8 (CORUM) [PMID 12777385]; RPLP0 (CORUM) [PMID 12777385]; RPLP1 (CORUM) [PMID 12777385]; RPLP2 (CORUM) [PMID 12777385]; RPS11 (CORUM) [PMID 12777385]; RPS12 (CORUM) [PMID 12777385]; RPS13 (CORUM) [PMID 12777385]; RPS14 (CORUM) [PMID 12777385]; RPS15 (CORUM) [PMID 12777385]; RPS15A (CORUM) [PMID 12777385]; RPS16 (CORUM) [PMID 12777385].
NCL is in a complex with RPS17 (CORUM) [PMID 12777385]; RPS18 (CORUM) [PMID 12777385]; RPS2 (CORUM) [PMID 12777385]; RPS23 (CORUM) [PMID 12777385]; RPS24 (CORUM) [PMID 12777385]; RPS29 (CORUM) [PMID 12777385]; RPS3A (CORUM) [PMID 12777385]; RPS6 (CORUM) [PMID 12777385]; RPS7 (CORUM) [PMID 12777385]; RPS8 (CORUM) [PMID 12777385]; RPS9 (CORUM) [PMID 12777385]; RSL1D1 (CORUM) [PMID 12777385]; SCYL2 (CORUM) [PMID 12777385]; SLC25A5 (CORUM) [PMID 12777385]; SNU13 (CORUM) [PMID 12777385]; SRP14 (CORUM) [PMID 12777385]; SRPK1 (CORUM) [PMID 12777385]; SUPT5H (CORUM) [PMID 10393184]; TCOF1 (CORUM) [PMID 12777385]; TLE1 (CORUM) [PMID 15607978]; TOP1 (CORUM) [PMID 12777385]; TOP2B (CORUM) [PMID 15607978]; TUBA1A (CORUM) [PMID 12777385]; TUBB1 (CORUM) [PMID 12777385]; TUFM (CORUM) [PMID 12777385].
NCL is in a complex with U2AF1 (CORUM) [PMID 12777385]; U2AF2 (CORUM) [PMID 12777385]; YBX1 (CORUM) [PMID 12777385].